Organism: Mus musculus
Source: miEAA, GO Annotations indirect mature

microRNAs (13):
- mmu-miR-703
- mmu-miR-21a-5p
- mmu-miR-590-5p
- mmu-miR-466i-3p
- mmu-miR-374b-5p
- mmu-miR-5128
- mmu-miR-137-3p
- mmu-miR-369-3p
- mmu-miR-329-3p
- mmu-miR-362-3p
- mmu-miR-5116
- mmu-miR-5101
- mmu-miR-5123

microRNA set: ribonuclease P RNA binding (GO:0033204)
